Follicular cytotoxic CD8+ T cell, Peripheral blood
Homo sapiens, CellMarker 2.0

Papers: Helpless Priming Sends CD8+ T Cells on the Road to Exhaustion. Frontiers in immunology 2020 (PMID 33123174)
Tissue: Peripheral blood
Condition: normal

Marker genes (1):
- CXCR5 (C-X-C motif chemokine receptor 5): experiment (PMID 33123174)
